myh9
Homo sapiens, Harmonizome dataset GeneRIF Biological Term Annotations

myosin, heavy chain 9, non-muscle. This gene encodes a conventional non-muscle myosin; this protein should not be confused with the unconventional myosin-9a or 9b (MYO9A or MYO9B). The encoded protein is a myosin IIA heavy chain that contains an IQ domain and a myosin head-like domain which is involved in several important functions, including cytokinesis, cell motility and maintenance of cell shape. Defects in this gene have been associated with non-syndromic sensorineural deafness autosomal dominant type 17, Epstein syndrome, Alport syndrome with macrothrombocytopenia, Sebastian syndrome, Fechtner syndrome and macrothrombocytopenia with progressive sensorineural deafness. [provided by RefSeq, Dec 2011] (NCBI Entrez Gene Database, 4627)

Set type: biological term
Association: gene-biological term associations from literature-supported statements describing functions of genes
Measurement: association by literature curation

Genes (11):
- ALK (ALK receptor tyrosine kinase)
- APOL1 (apolipoprotein L1)
- FBLN1 (fibulin 1)
- ITGAL (integrin subunit alpha L)
- MYH6 (myosin heavy chain 6)
- MYH9 (myosin heavy chain 9)
- NUCLEOLIN (nucleolin multifunctional protein)
- OVGP1 (oviductal glycoprotein 1)
- USP2 (ubiquitin specific peptidase 2)
- VEGFA (vascular endothelial growth factor A)
- WASF2 (WASP family member 2)
